Organism: Homo sapiens
Source: Gene Ontology annotations
Aspect: molecular function
Evidence codes: IDA direct assay; IEA electronic annotation; IMP mutant phenotype; ISS sequence or structural similarity

Genes annotated directly (7):
- ALDOB (aldolase, fructose-bisphosphate B): enables, IMP PMID:10625657; IEA
- CLEC4G (C-type lectin domain family 4 member G): enables, IDA PMID:14711836
- ALDOA (aldolase, fructose-bisphosphate A): enables, IDA PMID:10048322; IDA PMID:14766013; IEA
- SLC2A5 (solute carrier family 2 member 5): enables, ISS
- PFKM (phosphofructokinase, muscle): enables, IDA PMID:8780720
- PFKL (phosphofructokinase, liver type): enables, IDA PMID:8780720
- KHK (ketohexokinase): enables, IDA PMID:19237742

GO term: fructose binding
Binding to the D- or L-enantiomer of fructose, the ketohexose arabino-hex-2-ulose.
Identifier: GO:0070061
Parent terms: is a monosaccharide binding
